Organism: Rattus norvegicus
Source: Rat Genome Database disease ontology annotations
Evidence codes: ISO sequence orthology

Genes annotated directly (1):
- Ube3c (ubiquitin protein ligase E3C): ISO from OMIM; ISO from ClinVar PMID:25741868

Disease: NEURODEVELOPMENTAL DISORDER WITH ABSENT SPEECH AND MOVEMENT AND BEHAVIORAL ABNORMALITIES
This disease is an autosomal recessive disorder characterized by global developmental delay and severely impaired intellectual development with aggressive behavior. Mild dysmorphic features and hypodontia are also present.
Identifier: DOID:9006574
Synonyms: NEDSM; UBE3C-RELATED DISORDER
Parent terms: is a dystonia; is a Neurodevelopmental Disorders; is a speech disorder
